Gene list: Opsismodysplasia
Species: Homo sapiens
Database: Enrichr library Rare Diseases AutoRIF ARCHS4 Predictions
Set type: genes associated with a disease
Resource: https://amp.pharm.mssm.edu/geneshot/

Genes (200):
TAOK2, MYO1C, TIMP2, ATN1, SUPT6H, ARFGEF2, CYP11A1, CLCN7, TEAD1, MPRIP, MACF1, HSD3B2, PACSIN2, SH3PXD2A, TNRC18, TRIP12, GRINA, ABCC1, ANKRD52, ARFGAP1, MOGS, GAA, INF2, TMEM127, ARHGEF17,
ERF, MAFK, HMGXB3, HELZ2, FNDC3B, PPARD, PCNX1, ZSWIM8, FLNA, UBR4, TGOLN2, ARHGEF11, PLXNA1, TENT4A, KIFC3, FOSL2, ESYT2, ZC3H7B, BCAR1, LAMB2, ARHGAP35, LTBP3, TTYH3, DOT1L, HTT,
MAN2C1, DVL3, HUWE1, SPHK1, CAST, ITGA3, SEC16A, RAB35, LASP1, MVP, MYH9, MYO9B, IGF2R, ECE1, WDR1, TNS3, KIRREL1, TNIP1, ZMIZ2, NR5A1, FLII, TLN1, ABCD1, SPTBN1, RAPGEF1,
WDR81, ITPRIPL2, EIF4G1, FAM120A, SLC12A4, SDF4, AFF4, UBE2Z, LAMP1, LAMB1, ITPR3, PLEC, MYO1E, NCKAP5L, SMAD3, ARHGAP31, SLC4A2, AP3D1, TRAM2, NPC1, LRP1, MMP14, MINK1, PDXK, RPS6KA4,
PLEKHM2, CHD3, RRBP1, SCARB1, EXT1, TRRAP, DNM2, AKT1, SRCAP, ACTN1, MGAT4B, INTS1, NCOR2, CIC, EVC, CHPF2, ANO6, MAPKAPK2, ACTN4, SCAF1, HDLBP, PRRC2A, ZNF316, SEPTIN9, MAP3K5,
PCNX3, NOTCH2, LIMA1, VAV2, MTCL2, OGFR, PHRF1, ACIN1, KDM5C, AHNAK, LAMC1, TRAPPC10, TBX3, SBF1, MAVS, PLXNB2, NFE2L1, CNOT12, TPCN1, TMEM63B, GPR107, UPF1, ATP13A3, MAST2, B4GALT5,
SCRIB, NOP9, SYMPK, SBNO2, BLTP2, PIEZO1, GASK1B, MAFG, SLC16A3, CYTH3, DHCR24, SGSM2, ANAPC2, PKD1P1, TPM4, CYP21A2, OSMR, MYOF, ATRN, RPTOR, RAI1, TMEM259, NIBAN2, CDC42BPB, CENPB,
TBC1D2B, CYP17A1, RP11-958N24.1, GRAMD1B, FLNB, LENG8, SEC61A1, GPC1, ZDHHC5, IL6ST, LMNA, TBC1D9B, CYP11B1, NPLOC4, NUMA1, PLXNA3, PPP1R12C, GAK, KHNYN, GNA12, GNS, NDST1, CUEDC1, ERGIC1, BCL9L
